Migraine without aura
Homo sapiens, Harmonizome dataset GWAS Catalog SNP-Phenotype Associations

A migraine that is characterized by migraine headaches that are not accompanied by an aura. (Human Disease Ontology, DOID_12783)

Link: https://www.ebi.ac.uk/gwas/search?query=Migraine without aura
Set type: phenotype
Association: gene-phenotype associations by manual GWAS curation
Measurement: genetic association by data aggregation from genome-wide association and other genetic association studies

Genes (14):
FHL5, TRPM8, LRP1, PHACTR1, SUGCT, ASTN2, WAPL, RABGAP1L, HPSE2, CDKN2B-AS1, NSD1, CTNNA3, ATF7, TBXAS1
